# COPII-coated ER to Golgi transport vesicle (GO:0030134)

Organism: Caenorhabditis elegans
Source: WormEnrichr library Coexpression Predicted GO Cellular Component 2018
Set type: genes predicted for the term from their co-expression with genes already linked to it

Genes (105):
- apc-11 (Anaphase-promoting complex subunit 11)
- atg-16.2 (Autophagic-related protein 16.2)
- bir-1 (Chromosomal passenger complex protein bir-1)
- bra-1 (MYND-type domain-containing protein)
- C08B6.8 (Exonuclease domain-containing protein;putative oligoribonuclease)
- C34D4.4 (putative Golgi apparatus membrane protein-like protein C34D4.4)
- C49H3.3 (UPF0642 protein YBL028C)
- cap-1 (F-actin-capping protein subunit alpha)
- cav-1 (Caveolin;Caveolin-1)
- cdl-1 (Histone RNA hairpin-binding protein)
- ced-10 (Ras-related protein ced-10)
- ceh-20 (Homeobox protein ceh-20)
- cks-1 (Cyclin-dependent kinases regulatory subunit)
- cni-1 (Protein cornichon homolog 1)
- copz-1 (putative coatomer subunit zeta)
- cytb-5.1 (Cytochrome b5)
- der-2 (Derlin-2)
- dhs-29 (NADP-retinol dehydrogenase)
- dnj-27 (DnaJ homolog subfamily C member 10;Thioredoxin domain-containing protein)
- dnj-7 (J domain-containing protein)
- dpy-27 (Chromosome condensation protein dpy-27)
- dpy-30 (Dosage compensation protein dpy-30)
- ebax-1 (SWIM-type domain-containing protein)
- elb-1 (Ubiquitin-like domain-containing protein)
- elof-1 (Transcription elongation factor 1 homolog)
- epn-1 (ENTH domain-containing protein)
- erd-2.1 (ER lumen protein-retaining receptor erd-2.1)
- erd-2.2 (ER lumen protein-retaining receptor erd-2.2)
- ergi-1 (Endoplasmic reticulum-Golgi intermediate compartment protein 1)
- ergi-3 (Endoplasmic reticulum-Golgi intermediate compartment protein 3)
- F19C6.2 (uncharacterized protein)
- F47B7.2 (Sulfhydryl oxidase)
- fndc-1 (FUN14 domain-containing protein fndc-1)
- glb-26 (Globin-like protein 26)
- gna-1 (Glucosamine 6-phosphate N-acetyltransferase)
- gphr-2 (Golgi pH regulator)
- hadb-1 (putative 3-ketoacyl-CoA thiolase)
- hel-1 (Spliceosome RNA helicase DDX39B homolog)
- his-24 (Histone 24)
- his-72 (Histone H3.3 type 2)
- hlh-14 (Helix-loop-helix protein 14)
- hlh-2 (Helix-loop-helix protein hlh-2)
- hmg-1.1 (HMG box domain-containing protein)
- hmg-1.2 (High mobility group protein 1.2)
- hrpa-1 (Heterogeneous nuclear ribonucleoprotein A1)
- hsb-1 (Heat shock factor-binding protein 1)
- hsp-3 (Heat shock 70 kDa protein C)
- htz-1 (Histone H2A.V)
- ife-2 (Eukaryotic translation initiation factor 4E-2)
- kbp-2 (Mediator of RNA polymerase II transcription subunit 21)
- lgg-1 (Protein lgg-1)
- lgl-1 (Lethal giant larvae homologue 2 domain-containing protein)
- lmp-1 (LAMP family protein lmp-1)
- lsm-1 (U6 snRNA-associated Sm-like protein LSm1)
- lsm-3 (U6 snRNA-associated Sm-like protein LSm3)
- lsy-2 (Zinc finger protein lsy-2)
- mdt-10 (Mediator of RNA polymerase II transcription subunit 10)
- mdt-18 (Mediator of RNA polymerase II transcription subunit 18)
- memb-1 (Golgi SNAP receptor complex member 2 homolog memb-1)
- mig-13 (Abnormal cell migration protein 13)
- mig-2 (Ras-related C3 botulinum toxin substrate 1;Signal recognition particle protein)
- mis-12 (uncharacterized protein)
- mlc-5 (Myosin-2 essential light chain)
- mrpl-15 (Large ribosomal subunit protein uL15m)
- plpp-1.3 (Phosphatidic acid phosphatase type 2/haloperoxidase domain-containing protein)
- pqn-21 (C2H2-type domain-containing protein)
- R10E4.9 (Very-long-chain (3R)-3-hydroxyacyl-CoA dehydratase)
- rabr-1 (RAB family)
- rer-1 (Protein RER1 homolog)
- rfk-1 (riboflavin kinase)
- rnf-121 (E3 ubiquitin ligase rnf-121)
- rnp-2 (RRM domain-containing protein)
- rnp-3 (RRM domain-containing protein)
- rpb-7 (DNA-directed RNA polymerase II subunit RPB7)
- rsp-2 (putative splicing factor, arginine/serine-rich 2)
- rsp-4 (putative splicing factor, arginine/serine-rich 4)
- rsp-6 (putative splicing factor, arginine/serine-rich 6)
- sec-12 (WD_REPEATS_REGION domain-containing protein)
- sec-22 (Vesicle-trafficking protein SEC22b)
- sel-9 (Suppressor/enhancer of lin-12 protein 9)
- set-1 (Histone-lysine N-methyltransferase set-1;SET domain-containing protein)
- sftb-6 (Splicing factor 3B subunit 6-like protein)
- sms-2 (Phosphatidylcholine:ceramide cholinephosphotransferase 2)
- snfc-5 (SWI/SNF Subunit INI1 DNA binding domain-containing protein)
- snr-1 (Small nuclear ribonucleoprotein Sm D3)
- snr-3 (Sm domain-containing protein;putative small nuclear ribonucleoprotein Sm D1)
- snr-4 (putative small nuclear ribonucleoprotein Sm D2)
- snrp-3 (U1 small nuclear ribonucleoprotein C)
- snu-13 (Small nuclear ribonucleoprotein associated homolog 13)
- sorf-1 (Suppressor of organelle fusion 1)
- spcs-1 (Signal peptidase complex subunit 1)
- spcs-2 (Signal peptidase complex subunit 2)
- sph-1 (MARVEL domain-containing protein)
- swan-1 (WD_REPEATS_REGION domain-containing protein)
- sys-1 (Beta-catenin homolog sys-1)
- tbx-2 (T-box protein 2)
- tmed-4 (GOLD domain-containing protein)
- tsp-21 (Tetraspanin-21)
- tsp-9 (Tetraspanin)
- unc-130 (Forkhead box protein unc-130)
- vhl-1 (von Hippel-Lindau tumor suppressor homolog)
- wdr-46 (WD repeat-containing protein 46)
- Y39G8B.2 (NADP-dependent oxidoreductase domain-containing protein)
- Y48A6B.3 (Putative H/ACA ribonucleoprotein complex subunit 2-like protein)
- yif-1 (Protein YIF1)
